Relations of Homo sapiens ORC6 in curated interaction databases, through Pathway Commons

ORC6 interacts with ACTR10 (BioGRID) [PMID 26186194]; APP (BioGRID) [PMID 21832049]; BCL9 (BioGRID) [PMID 24981860]; BCL9L (BioGRID) [PMID 24981860]; BICD2 (IntAct/BioGRID) [PMID 26186194, 28514442, 33961781]; CDC45 (BioGRID) [PMID 12614612]; CDC5L (BioGRID) [PMID 20467437]; CDC6 (BIND/IntAct/BioGRID/HPRD) [PMID 15232106]; CDC7 (BIND/IntAct/BioGRID) [PMID 12614612, 15232106]; CDT1 (IntAct/DIP) [PMID 22581055]; CREB1 (IntAct/BioGRID) [PMID 26186194, 28514442, 33961781]; DBF4 (BioGRID) [PMID 12614612]; DCTN6 (IntAct/BioGRID) [PMID 26186194, 28514442, 33961781]; ENG (IntAct) [PMID 31540324]; HMGA1 (IntAct/DIP/BioGRID) [PMID 18234858]; IFI27L1 (BioGRID) [PMID 33961781]; ISL2 (BioGRID) [PMID 24981860]; LDB1 (BioGRID) [PMID 24981860]; LHX4 (IntAct/BioGRID) [PMID 24981860, 25416956, 31515488, 32296183]; LMO4 (BioGRID) [PMID 24981860]; LRWD1 (IntAct/BioGRID) [PMID 26186194, 28514442, 33961781]; MCM2 (BIND/IntAct/BioGRID/HPRD) [PMID 15232106]; MCM4 (BIND/IntAct/BioGRID/HPRD) [PMID 12614612, 15232106]; MCM5 (BioGRID/HPRD) [PMID 12614612]; MCM6 (BIND/IntAct/BioGRID/HPRD) [PMID 15232106].
ORC6 interacts with MCM7 (BIND/IntAct/BioGRID/HPRD) [PMID 15232106]; NDC80 (DIP) [PMID 22581055]; NR3C1 (BioGRID) [PMID 31182584]; ORC1 (DIP/HPRD) [PMID 10523313, 16549788]; ORC2 (IntAct/DIP/BioGRID/HPRD) [PMID 10523313, 11323433, 12004060, 12614612, 15910003, 16549788 and 3 more]; ORC3 (BIND/IntAct/DIP/BioGRID/HPRD) [PMID 11323433, 12614612, 15232106, 15910003, 16549788, 17716973]; ORC4 (BIND/IntAct/DIP/BioGRID/HPRD) [PMID 10523313, 12614612, 15232106, 15910003, 16549788, 18234858]; ORC5 (IntAct/DIP/BioGRID/HPRD) [PMID 10523313, 12614612, 16549788, 18234858]; PPIL4 (IntAct/BioGRID) [PMID 26186194, 28514442]; PSPC1 (IntAct/BioGRID) [PMID 26186194, 28514442]; PYGO1 (IntAct/BioGRID) [PMID 24981860]; RPA1 (BioGRID) [PMID 12614612]; S100B (BioGRID) [PMID 33961781]; SEMA3A (HPRD) [PMID 10523313]; SFPQ (BioGRID) [PMID 26186194]; SNW1 (BioGRID) [PMID 20467437]; SPAG5 (IntAct/BioGRID) [PMID 25416956, 31515488]; SPDYE4 (IntAct) [PMID 35016035]; SSBP2 (BioGRID) [PMID 24981860]; SSBP3 (BioGRID) [PMID 24981860]; TERF2 (BioGRID) [PMID 18761675]; TRDN (HPRD) [PMID 10523313, 12614612]; XRCC5 (BioGRID) [PMID 15910003]; XRCC6 (BioGRID) [PMID 15910003].
ORC6 is in a complex with ORC1 (IntAct/CORUM) [PMID 10945994, 11323433, 12045100, 14681455, 16549788, 32808929]; ORC2 (IntAct/CORUM) [PMID 10945994, 11323433, 12045100, 14681455, 15910003, 16549788 and 1 more]; ORC3 (IntAct/CORUM) [PMID 10945994, 11323433, 12045100, 14681455, 15910003, 16549788 and 1 more]; ORC4 (IntAct/CORUM) [PMID 10945994, 11323433, 12045100, 14681455, 15910003, 16549788 and 1 more]; ORC5 (IntAct/CORUM) [PMID 10945994, 11323433, 12045100, 14681455, 16549788, 32808929]; XRCC5 (CORUM) [PMID 15910003]; XRCC6 (CORUM) [PMID 15910003].